# syndactyly type 8

Organism: Xenopus tropicalis
Source: Alliance of Genome Resources disease annotations
Evidence codes: IEA electronic annotation

A syndactyly characterized by isolated fusion of the fourth and fifth metacarpals that has material basis in hemizygous or homozygous mutation in the FGF16 gene on chromosome Xq21.1.

Associated genes (1):
- fgf16 (fibroblast growth factor 16): implicated via orthology, IEA based on FGF16 (Hsa)

Identifier: DOID:0111813
Synonyms: fusion of metacarpals 4 and 5; Metacarpal 4 5 Fusion; MF4
Parent terms: is a X-linked recessive disease; is a syndactyly; is a Congenital Hand Deformities
